# regulation of Rho protein signal transduction

Organism: Arabidopsis thaliana
Source: Gene Ontology annotations
Aspect: biological process
Evidence codes: IBA biological aspect of ancestor

Any process that modulates the frequency, rate or extent of Rho protein signal transduction.

Genes annotated directly: involved in, IBA (4):
- AT5G12150 (Rho GTPase activation protein (RhoGAP) with PH domain-containing protein)
- AT5G19390 (Rho GTPase activation protein (RhoGAP) with PH domain-containing protein)
- REN1 (Rho GTPase activation protein (RhoGAP) with PH domain-containing protein)
- SPK1 (guanyl-nucleotide exchange factors;GTPase binding;GTP binding protein)

Identifier: GO:0035023
Parent terms: is a regulation of small GTPase mediated signal transduction
Regulates: regulates Rho protein signal transduction
Child terms with annotated genes: negative regulation of Rho protein signal transduction (1)
